Gene set: receptor clustering (GO:0043113)
Species: Caenorhabditis elegans
Database: WormEnrichr library GO Biological Process GeneRIF Predicted zscore
Set type: genes predicted for the term from their co-expression with genes already linked to it

Genes (199):
abts-3 acy-2 aex-3 amt-3 apt-9 arcp-1 B0198.3 bris-1 bug-1 C03H5.6 C26D10.6 C29H12.6 cab-1 cah-2 cdh-1 cdka-1 cest-19 cfi-1 cha-1 che-12 che-3 che-7 ckr-2 cla-1 clh-2
cmk-1 cpna-5 daf-37 daf-5 dgk-1 dgk-3 dgk-5 DH11.5 dip-2 dkf-2 dmsr-8 dop-2 dop-5 dyn-1 egl-10 egl-2 egl-4 egl-8 exp-2 F10E7.9 F19C6.3 F28E10.1 F32B5.7 F54C8.6 F54G2.1
flp-1 fmi-1 fmil-1 frm-8 frpr-19 gar-2 gbb-1 gbb-2 gcy-8 glb-25 glc-3 glr-5 gogo-1 gpa-7 gpcp-1 gpr-158 grk-2 hpo-11 ida-1 ilcr-1 itsn-1 jac-1 jip-1 jnk-1 K05F1.6
kcnl-1 kcnl-3 kvs-3 lad-2 lev-10 lfi-1 lgc-38 lgc-39 lgc-56 lgc-57 lgc-58 lim-4 lin-59 lron-14 lron-5 lst-6 mapk-15 marc-5 max-1 mca-3 mfsd-6 mgl-3 mig-38 mpz-1 mrck-1
nca-2 ncx-4 nhl-2 nlr-1 npr-10 npr-16 npr-18 npr-29 nrx-1 olrn-1 osm-1 pag-3 par-1 pde-1 pde-4 pghm-1 phkb-1 pitp-1 plc-1 pll-1 plx-1 plx-2 prhg-1 ptp-3 qui-1
rabx-5 rbc-1 rbc-2 rbf-1 rgs-6 rimb-1 rpi-2 rpm-1 sad-1 sax-7 seb-3 sipa-1 slo-1 sma-9 sol-1 spc-1 srsy-2 ssl-1 sto-2 sul-2 syd-1 syg-1 T04C9.1 T28D6.5 tag-180
tba-5 tbc-8 ten-1 tmem-132 trk-1 tub-2 twk-17 twk-2 twk-39 tyra-3 ubc-17 unc-10 unc-103 unc-104 unc-11 unc-13 unc-14 unc-16 unc-18 unc-2 unc-25 unc-26 unc-33 unc-41 unc-44
unc-53 unc-58 unc-70 unc-73 unc-77 unc-79 unc-80 unc-9 vab-1 vps-50 wdfy-3 Y106G6G.2 Y39G10AR.11 Y43F8C.3 Y50D7A.8 Y54G2A.26 Y64G10A.7 Y71H2B.8 Y73F8A.5 zfh-2 zfp-1 ZK265.7 ZK287.1 zoo-1
